PMC7465316 F2
Homo sapiens, Enrichr library PFOCR Pathways 2023

Study: PMC7465316
Set type: genes read from a pathway figure of a published paper
Resource: https://pfocr.wikipathways.org/

Genes (15):
- ACTB (actin beta)
- ALB (albumin)
- CCT2 (chaperonin containing TCP1 subunit 2)
- HSP90AB1 (heat shock protein 90 alpha family class B member 1)
- LMNB2 (lamin B2)
- NUDC (nuclear distribution C, dynein complex regulator)
- P4HB (prolyl 4-hydroxylase subunit beta)
- PDIA3 (protein disulfide isomerase family A member 3)
- PHB1 (prohibitin 1)
- RPLP2 (ribosomal protein lateral stalk subunit P2)
- RPSA (ribosomal protein SA)
- SEPTIN2 (septin 2)
- TPM2 (tropomyosin 2)
- YWHAB (tyrosine 3-monooxygenase/tryptophan 5-monooxygenase activation protein beta)
- YWHAE (tyrosine 3-monooxygenase/tryptophan 5-monooxygenase activation protein epsilon)
